Gene set: dorsal/ventral pattern formation, imaginal disc (GO:0007450)
Species: Drosophila melanogaster
Database: FlyEnrichr library GO Biological Process 2018
Set type: genes annotated to a Gene Ontology biological process

Genes (56):
- mts (microtubule star)
- skd (skuld)
- chm (chameau)
- Su(H) (Suppressor of Hairless)
- sno (strawberry notch)
- fng (fringe)
- CG1943 (uncharacterized protein)
- sbb (scribbler)
- Notum (notum)
- H (Hairless)
- Axn (Axin)
- nuf (nuclear fallout)
- E(spl)mgamma-HLH (Enhancer of split mgamma, helix-loop-helix)
- CG8369 (uncharacterized protein)
- CG8405 (uncharacterized protein)
- CG5890 (uncharacterized protein)
- MFS14 (Major Facilitator Superfamily Transporter 14)
- Pcif1 (Phosphorylated CTD-interacting factor 1)
- Su(dx) (Suppressor of deltex)
- drpr (draper)
- Rab7 (Rab7)
- 14-3-3epsilon (14-3-3epsilon)
- CG14073 (uncharacterized protein)
- Ser (Serrate)
- Hs3st-B (Heparan sulfate 3-O sulfotransferase-B)
- Dr (Drop)
- nmo (nemo)
- Slh (SLY-1 homologous)
- N (Notch)
- dlp (dally-like)
- ap (apterous)
- Sulf1 (Sulfated)
- Su(Tpl) (Suppressor of Triplolethal)
- wg (wingless)
- osa (osa)
- gammaSnap1 (gamma Soluble NSF attachment protein 1)
- pnt (pointed)
- tsh (teashirt)
- vg (vestigial)
- shn (schnurri)
- cbt (cabut)
- peb (pebbled)
- Delta (delta)
- cic (capicua)
- lilli (lilliputian)
- CG4477 (uncharacterized protein)
- Mpcp2 (Mitochondrial phosphate carrier protein 2)
- dally (division abnormally delayed)
- Psn (Presenilin)
- Mrp4 (Multidrug resistance protein 4)
- CG8149 (uncharacterized protein)
- nmd (no mitochondrial derivative)
- AnxB9 (Annexin B9)
- Cow (Carrier of Wingless)
- tara (taranis)
- capt (capulet)
